endoplasmic reticulum-endosome membrane contact site
Macaca mulatta, Gene Ontology annotations

A contact site between the endoplasmic reticulum membrane and the endosome membrane.

Identifier: GO:0140284
Synonyms: ER-endosome membrane contact site
Parent terms: is a endoplasmic reticulum-endolysosomal membrane contact site
Aspect: cellular component
Evidence codes: IBA biological aspect of ancestor; IEA electronic annotation; ISS sequence or structural similarity

Genes annotated directly (5):
- MOSPD2 (motile sperm domain containing 2): is active in, IBA | located in, IEA
- PDZD8 (PDZ domain containing 8): is active in, IEA | located in, IEA
- STARD3 (StAR related lipid transfer domain containing 3): is active in, IBA | located in, IEA; ISS
- STARD3NL (STARD3 N-terminal like): is active in, IBA | located in, IEA
- TMCC1 (transmembrane and coiled-coil domain family 1): located in, IEA

Genes annotated directly: is active in, IEA (5):
- OSBPL10 (oxysterol binding protein like 10)
- OSBPL1A (oxysterol binding protein like 1A)
- OSBPL9 (oxysterol binding protein like 9)
- VAPA (VAMP associated protein A)
- ZFYVE27 (zinc finger FYVE-type containing 27)
